intracellular oxygen homeostasis
Drosophila melanogaster, Gene Ontology annotations

A homeostatic process involved in the maintenance of a steady state level of oxygen within a cell.

Identifier: GO:0032364
Synonyms: cellular oxygen homeostasis
Parent terms: is a intracellular chemical homeostasis
Aspect: biological process
Evidence codes: IBA biological aspect of ancestor

Genes annotated directly (1):
- sima (similar): involved in, IBA
